# peptidase inhibitor complex (GO:1904090)

Organism: Mus musculus
Source: miEAA, GO Annotations indirect mature

microRNAs (18):
- mmu-let-7b-5p
- mmu-miR-125b-2-3p
- mmu-miR-181a-5p
- mmu-miR-1894-3p
- mmu-miR-1943-5p
- mmu-miR-1970
- mmu-miR-224-5p
- mmu-miR-30a-5p
- mmu-miR-30b-5p
- mmu-miR-30c-5p
- mmu-miR-30d-5p
- mmu-miR-30e-5p
- mmu-miR-320-3p
- mmu-miR-3470b
- mmu-miR-384-5p
- mmu-miR-574-5p
- mmu-miR-599
- mmu-miR-875-3p
